congenital nonspherocytic hemolytic anemia 7
Saccharomyces cerevisiae S288C, Alliance of Genome Resources disease annotations

An amino acid metabolic disorder and a congenital nonspherocytic hemolytic anemia that is characterized by decreased levels of cellular glutathione and gamma-glutamylcysteine and hemolytic anemia that has material basis in homozygous or compound heterozygous mutation in the GCLC gene on chromosome 6p12.1.

Identifier: DOID:0111681
Synonyms: CNSHA7; gamma-glutamylcysteine synthetase deficiency; glutamate-cysteine ligase deficiency; hemolytic anemia due to gamma-glutamylcysteine synthetase deficiency
Parent terms: is a autosomal recessive disease; is a congenital nonspherocytic hemolytic anemia; is a amino acid metabolic disorder
Evidence codes: IEA electronic annotation

Associated genes (1):
- GSH1 (glutamate--cysteine ligase): implicated via orthology, IEA based on GCLC (Hsa)
